# Ndf (Nucleosome-destabilizing factor)

Organism: Drosophila melanogaster
Source: TFLink, small- and large-scale evidence

Targets (6):
bi, CG16936-RA, Glyp, Ubqn, shot, GstE12
